# UV protection (GO:0009650)

Organism: Mus musculus
Source: miEAA, GO Annotations indirect mature

microRNAs (17):
mmu-let-7b-5p mmu-miR-105 mmu-miR-150-5p mmu-miR-1971 mmu-miR-1981-5p mmu-miR-223-3p mmu-miR-291a-3p mmu-miR-294-3p mmu-miR-295-3p mmu-miR-302a-3p mmu-miR-302b-3p mmu-miR-302d-3p mmu-miR-3110-5p mmu-miR-3113-5p mmu-miR-3474 mmu-miR-5125 mmu-miR-5127
